Organism: Saccharomyces cerevisiae
Source: YeastEnrichr library GO Molecular Function 2018
Set type: genes annotated to a Gene Ontology molecular function

Genes (476):
POP7, SNP1, TAN1, NAM9, NOP13, NAM8, PAD1, YTH1, SHE3, EST1, YDR034C-C, PUF2, TMA46, PRP28, EDC2, NCS6, DFR1, EBP2, NOP12, CTH1, CIC1, YLR410W-B, LSG1, LOC1, BMS1,
NAM7, RPL28, SBP1, YPR137C-A, SSF2, YLR419W, CWC15, UTP30, PES4, WHI3, YCL020W, MSC6, PBP2, Q0255, RPL26A, TIF4632, TMA20, NOP1, NAF1, RIM4, MRPL16, YHL009W-B, KRS1, YHC1, SOF1,
SRP54, SUA5, NGR1, NAB3, RLP7, GCD11, RPB4, YGR054W, RNP1, YDR316W-B, LSM7, POP4, FIP1, RRP14, PFK2, YDR210C-C, RPL24A, YGR109W-B, NUP157, PML1, BRE5, YDR261W-A, PUF6, RPL14B, TYS1,
HSH49, YGR161W-A, IMD2, YDR210C-D, YKU80, RPS26B, GBP2, URN1, XRN1, YAR009C, RPB7, EDC3, YJR084W, NOP14, IMP4, YER137C-A, ENP1, RPL26B, NOP4, CWC22, SSA1, RRP43, RPS14A, YDR261W-B, YOL103W-B,
NOP15, SLH1, PRP43, PWP2, SRO9, LSM4, LEO1, ARF3, RPS26A, LSM6, YNL054W-A, POL2, GRE3, YML040W, YPL257W-B, CUS2, RRP12, PFS2, UPF3, PAB1, MAK31, YML039W, NUP116, TIF4631, YMR051C,
HNT3, YJR026W, LSM5, HSP26, URB1, RNA15, ESF1, YMR050C, YER160C, RPS9B, LSM2, ZTA1, LSM8, YBL005W-A, SMD3, RPS5, SUI1, EBS1, YLR157C-A, SSF1, CRG1, HYP2, CBP1, YPR158C-C, PHR1,
YJR029W, MDH3, ELP4, CPR1, YDR365W-B, SHE2, YJR028W, CLU1, UTP20, EST2, RMD9, YPR137C-B, EDC1, MRPL23, WHI2, SPT5, ARC15, MAM33, MRPL19, NAB2, YMR045C, IMD3, RRP9, GCY1, DCP2,
GIS2, PIN4, YER138C, PAP2, REF2, DIS3, UTP8, YPR158W-A, YPR158C-D, RAT1, YLR227W-A, THO2, YKU70, PAT1, PBP1, YDR098C-A, DUS3, YJL114W, IFM1, DBP9, VTS1, YFL002W-A, YLR157C-B, GLN4, ARC1,
POP6, IKI1, YMR1, RPL12B, STE20, VTC1, MDH1, YOL103W-A, PUF3, YHR214C-B, RRP40, YCL019W, SMD1, PSP1, YLL032C, SRP14, YBR012W-B, MRD1, PAN3, SPT4, PUS1, YDR316W-A, YIL082W-A, TMA22, YAR010C,
MRN1, NOP10, YBR012W-A, BEM2, SUP35, RPS9A, TIF3, PRP11, ESF2, TEX1, YOR343W-B, UTP25, PUB1, PRP24, YGR161W-B, YLR227W-B, UTP6, CFT1, MTR4, LRP1, MLP1, THP1, NOP56, YDR098C-B, BRR1,
PUF4, NOP53, BI3, SNU13, UTP15, YNL284C-B, LSM12, ANB1, SGD1, SCP160, EMG1, NOP9, SMX3, ARP8, TOS4, PRP8, YGR161C-C, IMD4, YOR192C-B, STO1, RPL6A, HRP1, IMP3, IKI3, POP5,
STI1, RPL8B, YER159C-A, PLM2, NOP6, GCN2, PRE10, NOP7, SPP382, CWC2, RPL14A, YDR034C-D, RPL18A, RSE1, RPL24B, NAN1, YDR210W-A, RPL16A, SMX2, NUP145, CFT2, UTP13, NSR1, LYS1, LOS1,
NUG1, THO1, RPL12A, PTI1, DHH1, RPL8A, YBL005W-B, SCW4, YGR161C-D, BRX1, HTS1, RPL30, HRB1, YDR261C-D, DNA2, SNU71, CDC4, MSS116, SYC1, NOP58, SEC65, HSH155, PET309, AAG1, PRP9,
SCD6, SET1, NAB6, UTP9, RPP1, SKI2, MUD2, RPL1A, YOR343W-A, YOR142W-B, PCS60, RNT1, MIP6, AIR2, YOR192C-A, RQC2, RPL13B, YMR046C, SSA2, DED1, YNL284C-A, MTF2, PTA1, YHL009W-A, LUC7,
NRD1, RTF1, MRS1, HEK2, RPL15B, YGR027W-B, MER1, YBL100W-A, YDR261C-C, LHP1, CBP2, NUP100, YRA1, RPL36B, GLE2, YJR027W, PSP2, ELP6, MEU1, PRP21, YGR038C-B, CBF5, ECM2, MOD5, DBP1,
RPL1B, YPL257W-A, DIP2, YDR365W-A, DPS1, RRP5, MPT5, MAP1, RRP45, NCL1, BUD21, RPS20, CCM1, TMA64, RPL15A, YFL002W-B, UBP3, HAS1, MAK21, RIE1, YLR035C-A, YLR410W-A, YGR038C-A, RRP42, JSN1,
LAP3, TIF11, RNA14, SSD1, AI5_BETA, GUS1, YRA2, YLR256W-A, YNL054W-B, NEW1, DCP1, CBC2, ECM32, PRP42, RPB2, MSN5, RPL36A, YML045W-A, TRM9, NOC2, NAM2, MEX67, YGR027W-A, KSP1, RRP4,
VMA1, RPL6B, RPL35B, RPL13A, TIS11, SUI3, MPE1, EAP1, NPL3, YDR210W-B, CYS4, YJL113W, RPF2, TDH3, RSM7, BI4, NIP1, POT1, CEX1, YSH1, CLP1, SNU56, RPL37B, MRPL3, RPL35A,
POP1, LSM3, RPL16B, LSM1, YHR214C-C, SLF1, YBL100W-B, KRE33, RPL18B, NHP2, UTP10, YDR170W-A, WHI4, BFR1, TRM11, RFA1, SEN1, YPR158W-B, RPL37A, SUB2, RPL25, YML045W, RPG1, YOR142W-A, PCF11,
PRP40

Gene set: RNA binding (GO:0003723)
